Gene list: MP:0004936 impaired branching involved in ureteric bud morphogenesis
Species: Mus musculus
Database: Enrichr library MGI Mammalian Phenotype 2017
Set type: genes associated with a phenotype

Genes (36):
Mmp14 Gpc3 Atmin Notch2 Lama5 Fat4 Bcl2 Grem1 Six2 Dchs1 Dlg1 Fgf7 Sall1 Pax2 Gdnf Foxd1 Ret Pbx1 Itga8 Kif26b Emx2 Plxnb2 Ilk Npnt Fgfrl1
Parva Lgr4 Gdf11 Hs2st1 Gfra1 Ctnnbip1 Lrp4 Wnt9b Wnt11 Fras1 Cdh4
